Organism: Mus musculus
Source: UniBind robust binding sites (part 3 of 6)
Method: ChIP-seq peaks with a well-placed motif match, within 1000 bases of a transcription start site; from most of the collection's experiments

Genes with a site, most supported first, continued:
Rprm, Galnt13, Nr4a2, Gpd2, ENSMUSG00000054181, Acvr1, Upp2, Pkp4, Ccdc148, Tanc1, Wdsub1, Marchf7, Cd302, Ly75, Gm13580, Pla2r1, Rbms1, Tank, Psmd14, Gm13565, Gca, Kcnh7, Grb14, Cobll1, ENSMUSG00000086881,
Scn2a, Galnt3, Gm28638, Ttc21b, Scn9a, Stk39, Cers6, Spc25, Lrp2, Klhl23, Ssb, Mettl5, ENSMUSG00000085735, Sp5, Erich2, Erich2os, Gad1, Gorasp2, Gm26558, Tlk1, Dync1i2, ENSMUSG00000064263, Itga6, Pdk1, Map3k20,
Cdca7, Sp3os, Ola1, Gpr155, ENSMUSG00000087176, Wipf1, Chn1, Atp5mc3, Lnpk, ENSMUSG00000087205, Hoxd13, Hoxd11, Hoxd10, Hoxd9, Gm28793, Hoxd8, ENSMUSG00000052371, Hoxd1, Mtx2, ENSMUSG00000082152, Hnrnpa3, Gm24574, Nfe2l2, E030042O20Rik, Agps,
Pde11a, Rbm45, Osbpl6, Prkra, Zfp385b, Ube2e3, Itga4, Cerkl, Neurod1, Dnajc10, Frzb, Nckap1, Dusp19, Zc3h15, Itgav, Fam171b, Tfpi, Btbd18, Selenoh, Zdhhc5, Clp1, Serping1, Ube2l6, Slc43a1, Rtn4rl2,
Slc43a3, Ptprj, Mtch2, Kbtbd4, Ndufs3, Ptpmt1, ENSMUSG00000091037, Celf1, Slc39a13, Madd, Nr1h3, Ddb2, Pacsin3, Arfgap2, Lrp4, Ckap5, Arhgap1, Zfp408, Harbi1, Atg13, ENSMUSG00000075036, Chrm4, Mdk, Dgkz, Creb3l1,
ENSMUSG00000087018, Gm13780, Phf21a, Large2, Cry2, Slc35c1, Chst1, ENSMUSG00000085976, Prdm11, Trp53i11, Tspan18, Ext2, Traf6, Trim44, Fjx1, Cat, Abtb2, Nat10, Lmo2, Fbxo3, 4931422A03Rik, Cd59b, Cd59a, A930018P22Rik, D430041D05Rik,
Hipk3, Cstf3, Tcp11l1, Depdc7, Qser1, Prrg4, Eif3m, Wt1, Wt1os, Rcn1, Pax6, Mpped2, Arl14ep, Kcna4, Kif18a, Bdnf, Lgr4, Lpcat4, Slc12a6, ENSMUSG00000096764, Emc4, Katnbl1, Emc7, Fmn1, ENSMUSG00000085448,
Grem1, Arhgap11a, Cdin1, Gm13977, G630016G05Rik, ENSMUSG00000086328, ENSMUSG00000099470, Fsip1, Gpr176, Bmf, Pak6, Ankrd63, Inafm2, Disp2, Knstrn, Bahd1, Chst14, Rpusd2, Knl1, Rmdn3, Gchfr, Gm14137, Spint1, Rhov, Vps18,
Dll4, Chac1, Ino80, Chp1, Exd1, Oip5os1, Nusap1, Oip5, Itpka, Gm25857, Ltk, Rpap1, Tyro3, Mga, Gm28042, ENSMUSG00000087458, Jmjd7, Ehd4, Tmem87a, Ganc, Capn3, Zfp106, Snap23, Stard9, Cdan1,
AV039307, Ttbk2, Tmem62, ENSMUSG00000105465, Ccndbp1, Tubgcp4, Zscan29, Map1a, Ppip5k1, Ckmt1, Pdia3, Catsper2, Ell3, Serf2, Hypk, Serinc4, Frmd5, Ctdspl2, Mageb3, Eif3j1, ENSMUSG00000104603, Spg11, B2m, Duoxa1, ENSMUSG00000081219,
Spata5l1, Sqor, Sema6d, Myef2, Shc4, Eid1, Secisbp2l, Cops2, Galk2, Dtwd1, Fam227b, Slc27a2, Gabpb1, ENSMUSG00000098024, Usp8, Trpm7, Sppl2a, Blvra, Ncaph, Itpripl1, Snrnp200, 1810024B03Rik, Stard7, ENSMUSG00000103957, Dusp2,
Adra2b, Gpat2, Fahd2a, Kcnip3, Mal, Mall, Nphp1, Bcl2l11, Morrbid, Mertk, Tmem87b, Zc3h8, Ttl, ENSMUSG00000087151, Chchd5, AI847159, Slc20a1, Gm56350, ENSMUSG00000085485, Sirpa, Stk35, Tgm3, Nop56, Idh3b, Ebf4,
Cpxm1, ENSMUSG00000082985, Vps16, Pced1a, Ptpra, Mrps26, 4930473A02Rik, Lzts3, Ddrgk1, Slc4a11, Dnaaf9, Atrn, ENSMUSG00000085566, Adam33, Hspa12b, Spef1, Cdc25b, Rnf24, Smox, 5330413P13Rik, Prnp, Prn, Rassf2, Slc23a2, Gm14051,
Pcna, ENSMUSG00000087377, Cds2, Prokr2, Gpcpd1, Chgb, Mcm8, Trmt6, Crls1, Gm14104, Lrrn4, ENSMUSG00000086650, Bmp2, Plcb1, Pak5, Gm36967, Mkks, Slx4ip, Gm56450, Jag1, Btbd3, Tasp1, Ndufaf5, Esf1, Macrod2,
Flrt3, Kif16b, Kif16bos, Bfsp1, Rrbp1, Gm5535, Snx5, Mgme1, Ovol2, ENSMUSG00000084837, Kat14, Pet117, Zfp133-ps, Polr3f, Dzank1, Dtd1, Naa20, Crnkl1, Cfap61, Insm1, Ralgapa2, Gm14114, Kiz, ENSMUSG00000086509, Nkx2-2,
6430503K07Rik, Foxa2, Thbd, Gzf1, Napb, Cst3, Syndig1, Apmap, Acss1, E130215H24Rik, Pygb, Abhd12, Ninl, Nsfl1c, Fkbp1a, ENSMUSG00000087433, Tmem74b, Rspo4, Slc52a3, Scrt2, Csnk2a1, Tbc1d20, Trib3, Gm14164, Nrsn2,
Zcchc3, 6820408C15Rik, Rem1, H13, Mcts2, ENSMUSG00000093306, Bcl2l1, Tpx2, Dusp15, Pdrg1, Hck, Tspyl3, Pofut1, Plagl2, Kif3b, Nol4l, ENSMUSG00000079001, Commd7, Dnmt3b, ENSMUSG00000079000, Mapre1, Bpifb5, Snta1, Cbfa2t2, 1700003F12Rik,
Actl10, Necab3, E2f1, Zfp341, ENSMUSG00000097602, Chmp4b, Raly, Eif2s2, Dynlrb1, Map1lc3a, Trp53inp2, Ncoa6, Ggt7, Acss2, Gss, ENSMUSG00000085010, Trpc4ap, Procr, Mmp24, Eif6, Gm16098, Cep250, Ergic3, 6430550D23Rik, Spag4,
Cpne1, Rbm12, Gm28036, Phf20, Gm14225, Dlgap4, Gm14169, 4930405A21Rik, Myl9, Tgif2, 5730471H19Rik, Ndrg3, Dsn1, Mtcl2, Samhd1, Rbl1, Manbal, Nnat, Blcap, Vstm2l, Snhg11, Ralgapb, Slc32a1, Gm14204, Actr5,
Ppp1r16b, Sack1d, Dhx35, ENSMUSG00000104628, Mafb, Plcg1, Zhx3, Chd6, Gm45447, Srsf6, L3mbtl1, Ift52, Mybl2, Tox2, Oser1, ENSMUSG00000099632, Fitm2, ENSMUSG00000053353, R3hdml, Ttpal, Serinc3, 0610039K10Rik, Ada, Ywhab, Stk4,
Dbndd2, Wfdc2, Ube2c, ENSMUSG00000086453, Snx21, Acot8, Zswim3, Ctsa, Neurl2, Pltp, Pcif1, Zfp335, Zfp335os, Ncoa5, Cd40, Cdh22, Slc35h1, Zfp334, Trp53rka, Slc2a10, Zmynd8, Ncoa3, Gm11464, Prex1, Arfgef2,
Cse1l, Stau1, Ddx27, Znfx1, Zfas1, Gm25878, ENSMUSG00000098430, Kcnb1, 1110018N20Rik, B4galt5, Slc9a8, Rnf114, Ube2v1, ENSMUSG00000085914, Gm20431, Peds1, Cebpb, Ptpn1, Pard6b, Gm52960, ENSMUSG00000087648, Kcng1, Nfatc2, Atp9a, Sall4,
Gm14261, Zfp64, Zfp217, Bcas1os2, ENSMUSG00000085158, Dok5, Cass4, Rtf2, LOC118568483, Tfap2c, Bmp7, Rae1, Ctcfl, ENSMUSG00000087382, Pmepa1, Pmepa1os, Rab22a, Ppp4r1l-ps, Vapb, Npepl1, ENSMUSG00000099106, Gnasas1, ENSMUSG00000098342, ENSMUSG00000098535, Gnas,
Ctsz, Atp5f1e, Edn3, Phactr3, Sycp2, Ppp1r3d, Fam217b, ENSMUSG00000061897, Cdh4, Taf4, 4921531C22Rik, Lsm14b, Mtg2, Gm17180, Hrh3, Adrm1, Lama5, Gata5, B230312C02Rik, Slco4a1, Mrgbp, Ogfr, Col9a3, Tcfl5, Gid8,
Dido1, Slc17a9, Gm14342, Mir124a-3, ENSMUSG00000098051, Ythdf1, Nkain4, Gm14341, Chrna4, Kcnq2, Eef1a2, Ppdpf, Srms, Fndc11, Helz2, Gmeb2, Rtel1, Zgpat, Arfrp1, Zbtb46, Tpd52l2, Dnajc5, Uckl1, Zfp512b, Samd10,
Prpf6, Sox18, Rgs19, Polr3k, Pex2, Pkia, Il7, Gm16685, Hey1, Mrps28, Tpd52, Zbtb10, Pag1, Fabp5, Zfand1, Chmp4c, Lrrcc1, E2f5, Ca13, Ca2, Mir124a-2, Mir124-2hg, Mtfr1, Pde7a, ENSMUSG00000048106,
Gyg1, Gm43672, Tbl1xr1, Gm38324, Nceh1, Fndc3b, Pld1, Tnik, Eif5a2, 1700112D23Rik, Rpl22l1, ENSMUSG00000103827, Mecom, Mynn, Lrrc34, Lrriq4, Lrrc31, Sec62, ENSMUSG00000097786, Gpr160, Phc3, Prkci, Skil, Pik3ca, Zfp639,
Gnb4, Ndufb5, Mrpl47, Usp13, Fxr1, Gm43077, Gm42692, ENSMUSG00000098254, Sox2ot, Atp11b, Acad9, Zfp267, Smim43, Exosc9, Ccna2, Bbs7, Spry1, Gm42922, Gm5148, ENSMUSG00000106441, Ankrd50, Slc25a31, Plk4, Pgrmc2, Platr4,
Jade1, ENSMUSG00000103843, D3Ertd751e, Sclt1, Pabpc4l, Pcdh18, Noct, 4930577N17Rik, Elf2, Mgarp, Ndufc1, Naa15, 5031434O11Rik, Gm38200, Gm37261, Maml3, Foxo1, Cog6, Lhfpl6, Gm42901, ENSMUSG00000085174, Nhlrc3, Proser1, Ufm1, Supt20,
Exosc8, Alg5, Rfxap, Sertm1, Ccna1, 4931419H13Rik, Spart, Nbea, Gm8177, Pfn2, Tsc22d2, Serp1, Eif2a, Selenot, Siah2, 4930593A02Rik, Med12l, Igsf10, Gm38186, Mbnl1, P2ry1, Arhgef26, Dhx36, Mme, Plch1,
Miso1, 4931440P22Rik, Mir8120, Lekr1, Rsrc1, Mlf1, Gfm1, Lxn, Mfsd1, Schip1, ENSMUSG00000102677, Gm35584, Smc4, Trim59, Kpna4, B3galnt1, Nmd3, Serpini1, Pdcd10, Platr10, Golim4, Gm37256, Fstl5, Rapgef2, 6430573P05Rik,
Fnip2, 4930589L23Rik, Tmem144, Pdgfc, Rbm46, Plrg1, Dchs2, Sfrp2, Gm26771, Tlr2, Tmem131l, Mnd1, Trim2, Fhdc1, ENSMUSG00000074513, Tmem154, Gatb, ENSMUSG00000085527, Glt28d2, Gm37240, ENSMUSG00000106508, Sh3d19, Rps3a1, Gm37933, Lrba,
Gm37025, Dclk2, Cd1d1, Kirrel1, Etv3, Pear1, Prcc, Mettl25b, Isg20l2, Crabp2, Nes, Gpatch4, Naxe, Iqgap3, Mef2d, 1700113A16Rik, ENSMUSG00000092876, Mir3093, Mir9-1, Rhbg, Cct3, Tsacc, Glmp, Tmem79, Sema4a,
Mex3a, Mir1905, Rab25, Ubqln4, Lamtor2, ENSMUSG00000074479, Arhgef2, ENSMUSG00000093390, Khdc4, Gm43714, Rit1, Msto1, Ash1l, Dap3, Fdps, ENSMUSG00000105204, ENSMUSG00000105654, Hcn3, Clk2, Scamp3, Entrep3, ENSMUSG00000086718, Thbs3, Mtx1, Mir92b,
Muc1, Trim46, Krtcap2, Efna1, ENSMUSG00000086389, Efna3, Efna4, ENSMUSG00000097004, Adam15, Zbtb7b, Flad1, Cks1b, Shc1, Pmvk, Adar, Chrnb2, Il6ra, Gm42809, Atp8b2, Hax1, Gm19710, Ltap1, Ubap2l, Gm53012, Rab13,
Slc39a1, Crtc2, Dennd4b, Gatad2b, Slc27a3, Ints3, Chtop, S100a16, ENSMUSG00000077085, Crct1, S100a10, Them4, Rorc, Gm38411, Tdrkh, ENSMUSG00000097515, Gm42463, Mrpl9, Oaz3, Snx27, Gm15264, Cgn, Pogz, Zfp687, ENSMUSG00000085956,
Pip5k1a, Tmod4, Mir8099-1, Sema6c, Cdc42se1, Mllt11, Prune1, Mindy1, Cers2, ENSMUSG00000093424, Setdb1, Arnt, Mcl1, Adamtsl4, Tars2, Rprd2, Prpf3, Gm26594, Ciart, BC028528, Aph1a, Ca14, Anp32e, Plekho1, Vps45,
Otud7b, Sf3b4, ENSMUSG00000097204, Sv2a, H3c15, H4c14, Gm38227, ENSMUSG00000095701, ENSMUSG00000097299, ENSMUSG00000097539, ENSMUSG00000064796, Gm21960, Terc, Txnip, ENSMUSG00000087610, Rbm8a, 6330549D23Rik, Pex11b, Gm42957, Pias3, Nudt17, Pdzk1, Cd160, Gphr, Gja5,
Bcl9, Fmo5, Pde4dip, Sec22b, Gm15999, Notch2, ENSMUSG00000085121, Wars2, Tbx15, Gdap2, Wdr3, Igsf3, Atp1a1, Mab21l3, Vangl1, ENSMUSG00000089916, Tspan2, Tspan2os, Sycp1, Csde1, Dennd2c, Trim33, Syt6, Magi3, Lrig2,
ENSMUSG00000105659, Slc16a1, Rhoc, Mov10, St7l, Capza1, Wnt2b, Cttnbp2nl, Kcnd3os, Kcnd3, Rap1a, Dennd2d, Dram2, Cept1, Lrif1, Kcna3, Gm5279, Kcnc4, Slc6a17, Strip1, ENSMUSG00000078604, Ahcyl1, Gstm5, 4933431E20Rik, Gstm6,
Gstm1, Gstm4, Ampd2, Gnai3, Cyb561d1, Atxn7l2, Sypl2, ENSMUSG00000105961, Sort1, Gm12523, Psrc1, Gm12522, Celsr2, Sars1, Gm43438, ENSMUSG00000088185, Gm43435, Wdr47, Clcc1, Gpsm2, Prpf38b, Henmt1, ENSMUSG00000051638, Eeig2, S1pr1,
Gm9889, Extl2, Slc30a7, Cdc14a, Slc72a1, ENSMUSG00000106125, Slc35a3, Frrs1, Mir137, ENSMUSG00000093000, ENSMUSG00000097311, ENSMUSG00000104178, Ptbp2, Gm43444, Rwdd3, Tlcd4, Alg14, Cnn3, Slc44a3, A530020G20Rik, F3, Gm43823, Abcd3, Arhgap29, Gclm,
ENSMUSG00000057359, Mir760, ENSMUSG00000105057, Bcar3, Gm43569, Gm43568, Pde5a, Arln, 4933405D12Rik, Usp53, Mettl14, Tram1l1, Ugt8a, Ank2, C230031I18Rik, Larp7, Zgrf1, Ap1ar, Gm43653, Fam241a, Pitx2, Elovl6, Gm35986, Gm43072, Egf,
Gar1, Casp6, Mcub, Sec24b, Ostc, Rpl34, Gm42997, Lef1, Hadh, Cyp2u1, ENSMUSG00000097761, Aimp1, Tbck, Npnt, Ints12, Gstcd, Ppa2, Gm43254, Tet2, Gm42567, Cxxc4, Cenpe, Slc9b2, Slc9b1, Manba,
Nfkb1, Ppp3ca, Ddit4l, H2az1, ENSMUSG00000105676, Lamtor3, Gm43689, Trmt10a, Mttp, Adh5, Gm43723, Rap1gds1, Stpg2, Bmpr1b, Pdlim5, Gbp7, Pkn2, 9530052C20Rik, Gm43646, Gm43445, Lmo4, Selenof, Hs2st1, ENSMUSG00000085773, Odf2l,
Znhit6, Bcl10, 2410004B18Rik, Syde2, Mcoln2, Lpar3, Ssx2ip, Ctbs, Spata1, Gng5, ENSMUSG00000105407, Prkacb, Adgrl2, Gipc2, ENSMUSG00000097293, Fubp1, Dnajb4, Nexn, Miga1, Gm43859, Pigk, St6galnac3, Rabggtb, ENSMUSG00000065463, Gm43400,
Acadm, Cryz, Tyw3, Erich3, Lrriq3, Fpgt, Zranb2, ENSMUSG00000105834, 1810013D15Rik, Cth, Srsf11, Lrrc40, Gm43362, Depdc1a, Tmem68, Tgs1, Lyn, Plag1, Chchd7, Bpnt2, Fam110b, Ubxn2b, Sdcbp, Nsmaf, Tox,
Ca8, Rab2a, Chd7, Gdf6, Cfap418, ENSMUSG00000106355, Plekhf2, Ccne2, Ints8, Dpy19l4, Virma, Rad54b, Pdp1, 1700123M08Rik, Gm11839, Triqk, Runx1t1, Otud6b, Pip4p2, Necab1, Tmem64, Calb1, Decr1, Osgin2, Ripk2,
Parail, Cpne3, Rmdn1, Wwp1, Nkain3, Ccnc, Pnisr, Faxc, Fbxl4, Pou3f2, ENSMUSG00000082876, Ndufaf4, ENSMUSG00000046219, Gm11906, Ufl1, Fut9, Manea, Gm11915, Bach2, Casp8ap2, Mdn1, Lyrm2, Ankrd6, Rragd, Ube2j1,
4933421O10Rik, Pm20d2, Srsf12, Pnrc1, Cnr1, Akirin2, Rars2, Orc3, Cfap206, Platr9, C9orf72, ENSMUSG00000084828, Lingo2, Aco1, Rigi, Tzmp1, Topors, Ndufb6, Smu1, B4galt1, Bag1, Chmp5, Nfx1, Aqp3, Nol6,
Ube2r2, Ubap2, ENSMUSG00000065873, Dcaf12, Ubap1, Myorg, ENSMUSG00000087623, Fam219a, Dnai1, Galt, Phf24, Vcp, Fancg, Stoml2, Atosb, ENSMUSG00000096974, Unc13b, Rusc2, Arhgef39, ENSMUSG00000087142, Tln1, Creb3, Gba2, Rgp1, Npr2,
ENSMUSG00000092675, Fam221b, Tmem8b, Reck, Glipr2, Gne, Rnf38, Melk, ENSMUSG00000086211, Zcchc7, Grhpr, Zbtb5, 1700055D18Rik, Fbxo10, Frmpd1, Exosc3, Dcaf10, Slc25a51, Shb, ENSMUSG00000085876, Igfbpl1, Tdrd7, Ncbp1, Tstd2, Xpa,
Foxe1, Trmo, Anp32b, Nans, Trim14, Gm16731, Coro2a, Tbc1d2, Galnt12, Col15a1, ENSMUSG00000087500, Tgfbr1, Nr4a3, Stx17, Tex10, Msantd3, Tmeff1, Pgap4, Rnf20, Smc2, Smc2os, Nipsnap3a, Lexis1, Slc44a1, Fsd1l,
Tal2, Tmem38b, ENSMUSG00000087614, Rad23b, Klf4, Elp1, Abitram, Ctnnal1, Mir32, Tmem245, Epb41l4b, ENSMUSG00000085654, Ptpn3, Pakap, Txn1, Lpar1, Ecpas, Ptgr1, Dnajc25, ENSMUSG00000092345, Susd1, Ptbp3, ENSMUSG00000046145, Hsdl2, E130308A19Rik,
Inip, Snx30, Slc31a2, Wdr31, Bspry, Hdhd3, Alad, Rgs3, Whrn, Atp6v1g1, Trim32, Cdk5rap2, Megf9, Tle1, Rasef, ENSMUSG00000085034, Frmd3, Dmac1, Nfib, Gm11266, Zdhhc21, Frem1, Ttc39b, Psip1, Gm11414,
Ccdc171, Gm11415, Bnc2, Cntln, Sh3gl2, Adamtsl1, Plin2, Dennd4c, Acer2, Slc24a2, Mllt3, Gm12631, Focad, Klhl9, Gm26566, Mtap, Cdkn2a, Cdkn2b, Elavl2, Tusc1, Caap1, Junos, Fggy, Cyp2j13, Patj,
L1td1, Usp1, Dock7, Gm12681, ENSMUSG00000086096, Foxd3, Pgm1, Cachd1, Raver2, Jak1, Ak4, Dnajc6, Leprot, Gm12797, Mier1, Dnai4, Slc35d1, Oma1, Prkaa2, Usp24, Dhcr24, Cimap2, Ttc22, Pars2, Ttc4,
Acot11, Gm12746, Ssbp3, Cyb5rl, Mrpl37, Lrrc42, Ift25, Glis1, ENSMUSG00000092723, Magoh, Czib, Podn, Scp2, Echdc2, Zyg11a, Zyg11b, Coa7, Shisal2a, Gpx7, Tut4, Orc1, Prpf38a, Cc2d1b, Gm12743, Zfyve9,
Txndc12, Btf3l4, Rab3b, Nrdc, Osbpl9, Rnf11, Cdkn2c, Faf1, Dmrta2, ENSMUSG00000085256, Elavl4, Bend5, Spata6, Foxd2, Foxd2os, Cmpk1, Stil, Tal1, Cyp4x1, Cyp4x1os, Efcab14, Atpaf1, Mob3c, Mknk1, Gm29434,
Dmbx1, Faah, Nsun4, Lrrc41, Uqcrh, Rad54l, Lurap1, ENSMUSG00000028700, Tspan1, ENSMUSG00000028698, Mast2, Ipp, Gpbp1l1, Ccdc17, C530005A16Rik, Nasp, Akr1a1, Tesk2, ENSMUSG00000098491, Mutyh, Toe1, Hpdl, ENSMUSG00000086890, Eif2b3, Ptch2,
Dynlt4, Btbd19, Plk3, Rps8, Gm26330, Snord55, Kif2c, Tmem53, Armh1, Rnf220, ENSMUSG00000087228, Eri3, Dmap1, Klf17, Ccdc24, B4galt2, Gm12841, Atp6v0b, Ipo13, Artn, St3gal3, Kdm4a, Ptprf, Hyi, Elovl1,
Cdc20, 2610528J11Rik, Tmem125, Ebna1bp2, Cfap57, Slc2a1, Zfp691, Svbp, P3h1, AU022252, Ppih, Ppcs, Zmynd12, Rimkla, Hivep3, Foxo6, Scmh1, Ctps1, Kcnq4, Rims3, Smap2, Rlf, Ppt1, Cap1, Mycl,
Bmp8b, Hpcal4, Nt5c1a, Heyl, Pabpc4, Bmp8a, Macf1, ENSMUSG00000087307, Akirin1, Rhbdl2, Mycbp, Rragc, Gm12905, ENSMUSG00000084757, Pou3f1, ENSMUSG00000098760, Utp11, Fhl3, Inpp5b, Mtf1, Yrdc, 1110065P20Rik, Cdca8, Airim, Rspo1,
Gm32371, Dnali1, Snip1, Meaf6, Gm12932, Grik3, 2610028E06Rik, Mrps15, Lsm10, Stk40, Eva1b, Mnmip1, Thrap3, Col8a2, Ago3, Ago1, Ago4, 5730409E04Rik, Psmb2, AU040320, Ncdn, Zmym4, Zmym1, Zmym6, Tmem35b,
Dlgap3, Gjb3, Gjb5, Csmd2, Zcchc17, Snrnp40, Nkain1, Mecr, Srsf4, Tmem200b, Gm50475, Epb41, ENSMUSG00000084869, ENSMUSG00000070717, Ythdf2, Gmeb1, Taf12, Rab42, Trnau1ap, Rcc1, Gm17300, Snora73a, Snhg3, Phactr4, Sesn2,
Gm12981, Atp5if1, Dnajc8, Eya3, Xkr8, Rpa2, Ppp1r8, Stx12, Gm13033, Fgr, Ahdc1, Wasf2, Gpr3, Map3k6, Tmem222, Tent5b, Trnp1, Kdf1, Gpn2, Zdhhc18, Pigv, Rps6ka1, Hmgn2, Dhdds, Gm13061,
Crybg2, Sh3bgrl3, Cep85, Gm13131, Cnksr1, Zfp593, Pdik1l, Trim63, Slc30a2, Pafah2, Stmn1, ENSMUSG00000092812, Paqr7, Aunip, Mtfr1l, Mir6403, Man1c1, Ldlrap1, Maco1, Tmem50a, Rsrp1, Syf2, Clic4, Gm12982, ENSMUSG00000085002,
Srrm1, Ncmap, Rcan3, Grhl3, Ifnlr1, Srsf10, Hmgcl, Lypla2, Pithd1, Eloa, E2f2, Asap3, Tcea3, Zfp46, Hnrnpr, ENSMUSG00000066178, Luzp1, Kdm1a, Ephb2, Wnt4, Alpl, Ece1, Eif4g3, Hp1bp3, Sh2d5,
Kif17, Pink1, ENSMUSG00000098364, Mul1, Camk2n1, Capzb, Akr7a5, Slc66a1, ENSMUSG00000087943, ENSMUSG00000092909, Mrto4, Emc1, Iffo2, Aldh4a1, Mir7020, ENSMUSG00000086159, Rcc2, Gm13031, Atp13a2, Necap2, ENSMUSG00000097620, Szrd1, Fbxo42, ENSMUSG00000103366, Arhgef19,
Epha2, Fam131c, Spen, Fblim1, Dnajc16, Casp9, Efhd2, Gm29367, Fhad1, Tmem51os1, Kazn, ENSMUSG00000028590, Vps13d, Tnfrsf1b, Gm42346, Smarca5-ps, Gm13238, ENSMUSG00000082195, ENSMUSG00000082779, Gm13135, Mthfr, Clcn6, Lzic, Nmnat1, Eno1,
Camta1, Dnajc11, Thap3, Phf13, Klhl21, Gm9768, Plekhg5, Espn, Hes2, Acot7, Gm13096, Gpr153, Hes3, Rpl22, Kcnab2, Nphp4, A430005L14Rik, Dffb, Smim1, Wrap73, Tprg1l, Megf6, Arhgef16, Mmel1, Prxl2b,
Pank4, Pex10, Rer1, Morn1, Ski, Faap20, Prkcz, Gabrd, Gnb1, Nadk, Fndc10, Ssu72, Atad3a, Atad3aos, Vwa1, Aurkaip1, Dvl1, Ints11, Cptp, Acap3, Pusl1, Ube2j2, C1qtnf12, B3galt6, Sdf4,
Gm16008, Ttll10, Gm13648, 9430015G10Rik, Noc2l, Cdk6, Fam133b, Gm43017, Pex1, Rbm48, Gatad1, Krit1, Ankib1, Akap9, Cyp51, Fzd1, Cldn12, Gtpbp10, Fam237b, Steap2, Steap1, Zfp804b, Adam22, Dbf4, Slc25a40,
Rundc3b, Gm42686, Abcb1b, Gm5106, Crot, ENSMUSG00000099209, Gm37153, Tmem243, Dmtf1, Elapor2, Gm15734, Sema3e, Pclo, Cacna2d1, Gnai1, Magi2, 4921504A21Rik, Gm29254, Phtf2, Tmem60, Rsbn1l, A630072M18Rik, Gsap, Fam185a, Ccdc146,
Armc10, Fbxl13, Napepld, Pmpcb, Psmc2, Dnajc2, Slc26a5, Reln, Orc5, 6030443J06Rik, Gm43566, Pus7, Tomm7, Hycc1, Gm18038, Klhl7, Nup42, Kcnh2, Atg9b, Cdk5, Slc4a2, Fastk, Tmub1, ENSMUSG00000105858, Agap3,
ENSMUSG00000104190, Gbx1, Abcf2, Smarcd3, Nub1, Wdr86, Rheb, Prkag2, Galnt11, ENSMUSG00000054116, Kmt2c, 1700096K18Rik, Actr3b, ENSMUSG00000105422, Dpp6, Insig1, Gm26608, En2, Cnpy1, Rbm33, Rnf32, Lmbr1, ENSMUSG00000097561, Mnx1, Ube3c,
Hadha, Hadhb, Selenoi, Kcnk3, Slc35f6, Mir5625, Dpysl5, Mapre3, ENSMUSG00000106229, Tmem214, Agbl5, Khk, Cgref1, Preb, Cad, Trim54, Mpv17, ENSMUSG00000101678, Gtf3c2, Eif2b4, Snx17, Zfp513, Nrbp1, Gm9970, Krtcap3,
Fndc4, Zfp512, ENSMUSG00000106950, Gm43809, Mrpl33, Rbks, Babam2, Gm10463, Fosl2, Ppp1cb, Gm43312, Yes1, ENSMUSG00000107277, Pisd, Prr14l, Depdc5, Ywhah, Ctbp1, Maea, Nkx1-1, Gm43851, Fam53a, ENSMUSG00000097271, Slbp, ENSMUSG00000106834,
Letm1, Nsd2, Nelfa, Nicol1, Nat8l, Mxd4, Gm43458, Fam193a, Tnip2, Sh3bp2, Slc75a1, Htt, Rgs12, Dok7, Lrpap1, Adra2c, E130018O15Rik, Hmx1, Acox3, Sh3tc1, Afap1, Sorcs2, Tada2b, Cfap184, D5Ertd579e,
Bloc1s4, Gm43701, Mrfap1, Wfs1, Crmp1, Evc, Stk32b, Msx1, Stx18, Nsg1, Zbtb49, Lyar, Otop1, Wdr1, Zfp518b, Rab28, Cpeb2, Gm43020, Gm43184, Gm43183, Fgfbp1, Qdpr, Lap3, Med28, Lcorl,
ENSMUSG00000105459, Gm43177, Lgi2, Sepsecs, Pi4k2b, Anapc4, Slc34a2, ENSMUSG00000090642, Sel1l3, Smim20, Rbpj, Tbc1d19, Gm43705, Arap2, Rell1, Pgm2, Tbc1d1, Gm43721, Gm3716, Gm42565, Gm42564, ENSMUSG00000093029, Fam114a1, Mir574, Tmem156,
Klhl5, Rfc1, Ugdh, Smim14, Gm43552, ENSMUSG00000107195, Ube2k, Pds5a, N4bp2, ENSMUSG00000106978, Gm43769, Chrna9, Rbm47, Gm26725, 1700126H18Rik, ENSMUSG00000106706, Apbb2, Uchl1, Uchl1os, Limch1, Slc30a9, ENSMUSG00000097840, Bend4, ENSMUSG00000106832, Gm42737,
Atp8a1, Gm5108, Guf1, ENSMUSG00000107291, Gnpda2, Gabra4, Atp10d, Nfxl1, Nipal1, Tec, Slain2, ENSMUSG00000052154, Fryl, Ociad1, Ociad2, Cwh43, Dcun1d4, Spata18, Rasl11b, Fip1l1, Pdgfra, Gm42803, Kit, Srd5a3, Tmem165,
Clock, Gm7467, Exoc1, Cep135, Cracd, ENSMUSG00000103529, Aasdh, Ppat, Paics, Srp72, Spmap2l, ENSMUSG00000106783, Gm19060, Rest, Igfbp7, Cenpc1, Uba6, Ythdc1, ENSMUSG00000007457, Gm28434, Rufy3, Grsf1, Mob1b, Dck, Slc4a4,
Adamts3, Cox18, Ankrd17, Gm9958, Rassf6, Mthfd2l, Areg, Parm1, Rchy1, Thap6, Cdkl2, G3bp2, Uso1, Nup54, Scarb2, Stbd1, Ccdc158, Shroom3, Sowahb, Septin11, Gm43173, Cnot6l, Mrpl1, Fras1, Anxa3,
Bmp2k, Gm9484, Paqr3, Naa11, ENSMUSG00000097516, Prdm8, Cfap299, ENSMUSG00000067101, ENSMUSG00000089809, Vamp9, Enoph1, Tmem150c, Sec31a, Lin54, Cops4, ENSMUSG00000087786, Coq2, Hpse, Mrps18c, Helq, Gm43511, Abraxas1, Gm43514, Gpat3, Nkx6-1,
Cds1, Wdfy3, ENSMUSG00000106492, Arhgap24, 1700016H13Rik, Aff1, Klhl8, Hsd17b11, Nudt9, Gm43545, Spp1, Gm42793, Thoc2l, Abcg3, Lrrc8b, Lrrc8c, Lrrc8d, Gm43818, Zfp326, ENSMUSG00000099061, Gm29464, Hfm1, Cdc7, Tgfbr3, Brdt,
Ephx4, Gm42902, Btbd8, Glmn, Rpap2, Gm26692, ENSMUSG00000105421, Gm43592, Dipk1a, Mtf2, Ccdc18, Tmed5, Dr1, Pigg, Gm43081, ENSMUSG00000072769, Tmem271rt, Slc49a3, Pcgf3, Cplx1, Fgfrl1, Crlf2, Plcxd1, Gtpbp6, Zfp605,
Chfr, Golga3, ENSMUSG00000086247, Ankle2, ENSMUSG00000104970, P2rx2, Lrcol1, Galnt9, Ddx51, Noc4l, Pus1, Pitpnb, ENSMUSG00000099219, Gm27680, Mn1, E130006D01Rik, 1700028D13Rik, Gm26953, ENSMUSG00000098395, Miat, ENSMUSG00000099010, Tpst2, Srrd, Hps4, ENSMUSG00000105735,
Grk3, 2900026A02Rik, Gm43353, Mir7229, Cmklr1, 1700069L16Rik, Ficd, Sart3, Iscu, Coro1c, Ssh1, Alkbh2, Ung, Foxn4, Kctd10, Ube3b, Mmab, Mvk, Fam222a, Gltp, Tchp, Git2, Gm57857, Sppl3, Acads,
Mlec, Cabp1, Pop5, Rnf10, Dynll1, ENSMUSG00000086368, Srsf9, Triap1, Gatc, Cox6a1, ENSMUSG00000107288, Gm13832, Msi1, Gm43231, ENSMUSG00000107353, ENSMUSG00000081282, Pxn, Rab35, 1110006O24Rik, Bicdl1, Cit, Prkab1, Ccdc60, Srrm4os, Srrm4,
Gm42853, Gm43122, Suds3, ENSMUSG00000086047, BC051077, Vsig10, ENSMUSG00000072688, Gm15727, Rfc5, ENSMUSG00000086075, Ksr2, Hrk, Tbx3, Rbm19, ENSMUSG00000080412, Lhx5, Lhx5as1, Plbd2, Slc8b1, Rita1, Ddx54, Rasal1, Rph3a, Ptpn11, Hectd4,
Trafd1, Gm42020, Tmem116, Erp29, Acad12, Acad10, Brap, Atxn2, Sh2b3, Pheta1, ENSMUSG00000104719, Cux2, Ppp1cc, Hvcn1, Tctn1, Pptc7, Vps29, Rad9b, Fam216a, Gpn3, Arpc3, Anapc7, Ift81, P2rx7, P2rx4,
Camkk2, Gm43684, Anapc5, Rnf34, Kdm2b, A930024E05Rik, Orai1, ENSMUSG00000106555, Psmd9, Cfap251, Bcl7a, ENSMUSG00000087336, Gm15751, Diablo, Gm49027, Vps33a, Clip1, Gm43797, Hip1r, Vps37b, ENSMUSG00000106261, Pitpnm2, Mphosph9, Mtrfr, Cdk2ap1,
Kmt5a, Snrnp35, Rilpl1, Gm43034, Tmed2, Ddx55, Gtf2h3, Eif2b1, Atp6v0a2, Ccdc92, Zfp664, Rflna, Scarb1, Ubc, Gm10382, Bri3bp, Aacs, Tmem132b, Tmem132c, Fzd10os, Fzd10, ENSMUSG00000105271, Stx2, Ran, Mmp17,
Mrps17, Nipsnap2, Sumf2, Nupr2, Vkorc1l1, Asl, Crcp, Tpst1, Kctd7, Rabgef1, Ndufa12-ps, Tmem248, Gm6598, Galnt17, Auts2, Gm28616, Castor2, Gm15627, Rcc1l, B230377A18Rik, Gtf2ird2, Gtf2i, Gtf2ird1, Gm42882, Clip2,
Gm42884, Mir7228, Rfc2, Eif4h, ENSMUSG00000072573, Mettl27, Cldn3, Wbscr25, Gm43372, Abhd11os, Stx1a, Bud23, Dnajc30, Vps37d, Tbl2, Bcl7b, Baz1b, Fzd9, Nsun5, Hip1, Rhbdd2, Gm43091, Mir7034, Tmem120a, Ywhag,
Ssc4d, Zp3, Rasa4, Gm15701, Mir7035, Polr2j, Prkrip1, Sh2b2, Cux1, ENSMUSG00000092402, Plod3, Znhit1, Vgf, Ap1s1, Serpine1, Trim56, ENSMUSG00000106190, Ache, Gm42456, Mir8116, Ufsp1, Srrt, Trip6, Gm43012, Pop7,
9130604C24Rik, ENSMUSG00000106237, Actl6b, Tfr2, Mospd3, ENSMUSG00000105408, Pcolce, Gm36266, ENSMUSG00000081228, Lrch4, Irs3, Agfg2, Nyap1, Ppp1r35, Mepce, Zcwpw1, Zscan21, Zfp113, Cops6, Ap4m1, Mcm7, Mblac1, Lamtor4, Trappc14, 6330418K02Rik,
Fam20c, Foxl3, Prkar1b, Dnaaf5, Adap1, Cox19, Cyp2w1, Gpr146, Chlsn, Zfand2a, Micall2, Ints1, Mafk, Elfn1, Mad1l1, Mrm2, Nudt1, Snx8, Eif3b, Lfng, Gm43703, Brat1, Amz1, Gna12, Sdk1,
Foxk1, Radil, Mmd2, Slc29a4, Tnrc18, Fbxl18, Rbakdn, Zfp12, Zfp316, BC030343, Ints15, Gm42501, Kdelr2, Gm20635, Rac1, Fam220a, Smim10l3, Cyth3, Usp42, ENSMUSG00000097287, Eif2ak1, Aimp2, ENSMUSG00000079109, Ccz1, Lmtk2,
Bhlha15, Tecpr1, Gm43267, Bri3, Baiap2l1, Dmrt1i, Tmem130, Trrap, Smurf1, Arpc1a, Arpc1b, Pdap1, Bud31, Ptcd1, Cpsf4, Zfp655, Cdk8, Gpr12, Rasl11a, Gtf3a, Mtif3, Lnx2, Polr1d, ENSMUSG00000057157, Pan3,
Flt1, Pomp, Slc46a3, Mtus2, Gm15721, Slc7a1, Ubl3, ENSMUSG00000106899, Katnal1, ENSMUSG00000108207, Hmgb1, Wdr95, B3glct, Brca2, Pds5b, ENSMUSG00000097321, Rfc3, Gm42642, Calcr, Bet1, Sgce, Peg10, Gm44121, Ppp1r9a, Pon3,
Pon2, Pdk4, Dync1i1, Slc25a13, Dlx6, Sdhaf3, Gm26774, Asns, Mios, Rpa3, Umad1, Gm45062, Ica1, Tmem106b, Smim30, 1110019D14Rik, Foxp2, Mdfic, Tes, Gm15473, Cav2, Cav1, Met, Capza2, Cttnbp2,
Kcnd2, Ing3, Ptprz1, Cadps2, Ndufa5, Asb15, Wasl, Tmem229a, Pot1a, Grm8, Zfp800, Gcc1, Arf5, Snd1, Rbm28, Prrt4, Impdh1, Hilpda, Calu, Ccdc136, ENSMUSG00000092956, Kcp, ENSMUSG00000097137, Irf5, Tnpo3,
Ahcyl2, Strip2, Smkr-ps, Nrf1, Ube2h, 1700095J07Rik, Zc3hc1, 1700012C14Rik, Cep41, Mest, Copg2, ENSMUSG00000085321, Klf14, 2210408F21Rik, Mkln1, Mkln1os, Podxl, Exoc4, ENSMUSG00000087613, Akr1b1, Akr1b8, Cald1, Agbl3, Wdr91, Stra8,
Slc23a4, Cnot4, Mtpn, Dgki, Creb3l2, Trim24, D630045J12Rik, Zc3hav1l, Zc3hav1, Ubn2, Fmc1, Klrg2, Hipk2, Parp12, 4930599N23Rik, Kdm7a, Slc37a3, Mkrn1, Gm10244, Dennd2a, Ndufb2, Gm16272, Braf, Mrps33, Dennd11,
Ssbp1, Trbv31, Ephb6, Tmem139, Casp2, Fam131b, Epha1, Tcaf1, Arhgef5, Gm44731, Tpk1, Cul1, ENSMUSG00000052241, Ezh2, Pdia4, Zfp786, Zfp398, Zfp282, Zfp956, Zfp777, ENSMUSG00000092928, Zfp746, Krabd3, Gm16630, Zfp467,
Lrrc61, Repin1, Gm44965, Gimap9, Gpnmb, Malsu1, Igf2bp3, Tra2a, Fam221a, Stk31, Pals2, Cycs, 5430402O13Rik, Spmip4, Gm8038, Gm6559, Nfe2l3, Hnrnpa2b1, Cbx3, Snx10, Skap2, Gm44077, Hoxa1, Hotairm1, ENSMUSG00000098537,
ENSMUSG00000085696, Hoxa5, Hoxa7, Hoxa9, Mir196b, Evx1os, Hibadh, Tax1bp1, Gm43966, Jazf1, Creb5, Gm16499, ENSMUSG00000086946, 9130019P16Rik, Wipf3, Plekha8, Mturn, Gm28402, Znrf2, Nod1, Adcyap1r1, Pde1c, Avl9, Kbtbd2, ENSMUSG00000108080,
Fkbp9, Nt5c3, Vmn1r4, Ppm1k, Pyurf, Lancl2, Abcg2, Snca, Atoh1, Gm44060, Prdm5, ENSMUSG00000085689, Mad2l1, Gng12, ENSMUSG00000053442, Gadd45a, E230016M11Rik, Serbp1, Rpia, Eif2ak3, Foxi3, Thnsl2, Gm44427, Krcc1, Mir8112,
Gm1070, Rmnd5a, Rnf103, Reep1, Immt, Gm44771, Polr1a, Ptcd3, St3gal5, Capg, Retsat, Elmod3, Tgoln1, Ctnna2, Mrpl19, Eva1a, Tacr1, Pole4, Aup1, Htra2, Pcgf1, Mrpl53, ENSMUSG00000087578, Rtkn, Slc4a5,
Mthfd2, Gm43890, Mob1a, Bola3, ENSMUSG00000108780, Tet3, B230319C09Rik, Stambp, ENSMUSG00000099263, Vax2os, Vax2, ENSMUSG00000098848, Ankrd53, 1700124L16Rik, Tex261, Paip2b, Zfp638, ENSMUSG00000107926, Cyp26b1, Exoc6b, Spr, Emx1, Rab11fip5, Smyd5, Fbxo41,
Alms1, Dusp11, 4930553P18Rik, Figla, Add2, Timcc, Pcyox1, ENSMUSG00000101655, Pcbp1, 1600020E01Rik, Mxd1, Snrnp27, Anxa4, Gfpt1, Aplf, E230015B07Rik, Efcc1, Gm44210, Rab43, Isy1, Cnbp, ENSMUSG00000107798, Hmces, Gm26636, H1f10,
Gm5577, ENSMUSG00000108227, Rab7, ENSMUSG00000108010, Gata2, Eefsec, ENSMUSG00000107561, Sec61a1, Gm44430, Kbtbd12, Mgll, ENSMUSG00000097730, Mcm2, Tpra1, 4930512J16Rik, Chchd6, Txnrd3, Chst13, Zxdc, Klf15, Gm44236, Iqsec1, Nup210, Hdac11, Wnt7a,
ENSMUSG00000108804, ENSMUSG00000097693, 1810044D09Rik, Tmem43, Chchd4, Slc6a6, ENSMUSG00000108784, ENSMUSG00000108574, Ccdc174, Gm44712, Fgd5, Nr2c2, Rbsn, Trh, Prickle2, A730049H05Rik, Adamts9, ENSMUSG00000045095, Slc25a26, Lrig1, Kbtbd8, ENSMUSG00000085413, Suclg2, Tafa4, Uba3,
Arl6ip5, Frmd4b, Mitf, Foxp1, Gm20696, Eif4e3, Gpr27, Gm43067, Gm44442, ENSMUSG00000107558, Rybp, Gm44107, Gxylt2, Chl1, Trnt1, Lrrn1, Itpr1, ENSMUSG00000098674, Bhlhe40, Arl8b, Edem1, ENSMUSG00000044574, Srgap3, Thumpd3, Gm43868,
Mtmr14, Brpf1, Gm43935, Ogg1, Gm15492, Tada3, Arpc4, Ttll3, Il17rc, Creld1, Fancd2os, Irak2, Gm43912, Tatdn2, Sec13, Atp2b2, Slc6a1, Hrh1, Atg7, Tamm41, Syn2, ENSMUSG00000097486, Timp4, Mkrn2, Raf1,
ENSMUSG00000107994, Tmem40, Cand2, Plxnd1, Tmcc1, ENSMUSG00000092625, Washc2, 9530062K07Rik, Zfand4, Gm44103, Marchf8, Gm44957, Zfp422, Rassf4, Cxcl12, Hnrnpf, ENSMUSG00000042087, Gm43863, Fxyd4, Rasgef1a, Ret, Zfp248, Ankrd26, Dcp1b, Lrtm2,
Adipor2, Wnt5b, Fbxl14, Erc1, Wnk1, B4galnt3, Kdm5a, ENSMUSG00000078042, Phc1, Rimklb, Mfap5, Nanog, Slc2a3, Gm5112, Foxj2, Gm26826, Necap1, Pex5, Clstn3, Lpcat3, Phb2, Emg1, Mir141, Gm29008, Mir200c,
Gm15884, Ptpn6, Gm20531, Grcc10, Rnu7, Atn1, Gm45234, Eno2, Spsb2, Tpi1, Cdca3, Usp5, P3h3, Gpr162, Ptms, Mlf2, Zfp384, Acrbp, 4930557K07Rik, Lpar5, Chd4, Mir7045, Nop2, Mrpl51, Ncapd2,
Mir3098, ENSMUSG00000030337, Ltbr, Scnn1a, Plekhg6, ENSMUSG00000101191, Cd9, ENSMUSG00000101162, Gm10415, Kcna6, Gm29788, Dyrk4, Rad51ap1, Ferry3, Tigar, 9330179D12Rik, Parp11, Prmt8, Tspan9, ENSMUSG00000056771, Tulp3, Gm26770, Rhno1, Fkbp4, Gm10069,
ENSMUSG00000107946, Clec2d, Gabarapl1, ENSMUSG00000097675, Smim10l1, Etv6, Gm17089, Borcs5, ENSMUSG00000108196, Crebl2, Gpr19, 2810454H06Rik, Cdkn1b, Lockd, Gprc5a, Hebp1, Gm34391, Emp1, Atf7ip, Gm44140, Plbd1, H4c16, Gm43969, Eps8, Plekha5

Transcription factor: Klf5 (Kruppel-like transcription factor 5)
